# STAT3 (signal transducer and activator of transcription 3) (part 2 of 5)

Organism: Homo sapiens
Source: TFLink, small- and large-scale evidence

Targets, continued:
CTSZ, CTTN, CTTNBP2, CTTNBP2NL, CTU1, CTU2, CTXN1, CTXN2, CUEDC1, CUEDC2, CUL1, CUL2, CUL3, CUL4A, CUL4B, CUL5, CUL7, CUL9, CUTA, CUTC, CUX1, CUX2, CUZD1, CWC15, CWC22,
CWC25, CWC27, CWF19L1, CWF19L2, CWH43, CX3CL1, CX3CR1, CXADR, CXCL1, CXCL10, CXCL11, CXCL12, CXCL14, CXCL16, CXCL17, CXCL2, CXCL3, CXCL5, CXCL8, CXCL9, CXCR1, CXCR2, CXCR3, CXCR4, CXCR5,
CXorf38, CXorf58, CXorf66, CXXC1, CXXC4, CXXC5, CYB561, CYB561A3, CYB561D1, CYB561D2, CYB5A, CYB5B, CYB5D1, CYB5D2, CYB5R1, CYB5R2, CYB5R3, CYB5R4, CYB5R5, CYBA, CYBC1, CYBRD1, CYC1, CYCS, CYFIP1,
CYFIP2, CYGB, CYLC2, CYLD, CYP11A1, CYP11B2, CYP19A1, CYP1A1, CYP1B1, CYP20A1, CYP24A1, CYP26B1, CYP26C1, CYP27A1, CYP27B1, CYP27C1, CYP2E1, CYP2J2, CYP2R1, CYP2S1, CYP2U1, CYP2W1, CYP39A1, CYP3A43, CYP46A1,
CYP4B1, CYP4F11, CYP4F22, CYP4F3, CYP4F8, CYP4V2, CYP4X1, CYP4Z1, CYP51A1, CYREN, CYRIB, CYSLTR1, CYSLTR2, CYSRT1, CYSTM1, CYTH1, CYTH2, CYTH3, CYTH4, CYTIP, CYTL1, CYYR1, CZIB, D2HGDH, DAAM1,
DAAM2, DAB1, DAB2, DAB2IP, DACT1, DACT2, DACT3, DAD1, DAG1, DAGLA, DAGLB, DALRD3, DAO, DAP, DAP3, DAPK1, DAPK2, DAPK3, DAPP1, DARS1, DARS2, DAW1, DAXX, DAZAP1, DAZAP2,
DAZL, DBF4, DBF4B, DBH, DBI, DBN1, DBNDD1, DBNDD2, DBNL, DBP, DBR1, DBT, DBX2, DCAF1, DCAF11, DCAF12, DCAF12L1, DCAF12L2, DCAF13, DCAF15, DCAF16, DCAF17, DCAF4, DCAF5, DCAF6,
DCAF7, DCAF8, DCAKD, DCBLD1, DCBLD2, DCD, DCDC2, DCDC2B, DCDC2C, DCHS1, DCK, DCLK1, DCLK2, DCLK3, DCLRE1A, DCLRE1B, DCLRE1C, DCN, DCP1A, DCP1B, DCP2, DCPH1, DCPS, DCST2, DCSTAMP,
DCTD, DCTN1, DCTN2, DCTN3, DCTN4, DCTN5, DCTN6, DCTPP1, DCUN1D2, DCUN1D3, DCUN1D4, DCUN1D5, DCXR, DDA1, DDAH1, DDAH2, DDB1, DDB2, DDHD1, DDI2, DDIAS, DDIT3, DDIT4, DDOST, DDR1,
DDR2, DDRGK1, DDX1, DDX10, DDX11, DDX17, DDX18, DDX19A, DDX19B, DDX21, DDX23, DDX24, DDX25, DDX27, DDX31, DDX39A, DDX39B, DDX3X, DDX3Y, DDX4, DDX41, DDX42, DDX43, DDX46, DDX47,
DDX49, DDX5, DDX50, DDX51, DDX52, DDX54, DDX55, DDX56, DDX59, DDX6, DDX60, DDX60L, DEAF1, DECR1, DECR2, DEDD, DEDD2, DEF6, DEF8, DEFA4, DEFB1, DEFB133, DEGS1, DEGS2, DEK,
DELE1, DELEC1, DEMA1, DENND10, DENND1A, DENND1B, DENND1C, DENND2A, DENND2B, DENND2C, DENND2D, DENND3, DENND4A, DENND4B, DENND4C, DENND5A, DENND5B, DENND6A, DENND6B, DENR, DEPDC1, DEPDC1B, DEPDC4, DEPDC5, DEPDC7,
DEPP1, DEPTOR, DERA, DERL1, DERL2, DERL3, DERPC, DES, DESI1, DESI2, DET1, DEXI, DFFA, DFFB, DGAT1, DGAT2, DGCR6L, DGCR8, DGKA, DGKD, DGKE, DGKG, DGKH, DGKI, DGKZ,
DGLUCY, DGUOK, DHCR24, DHCR7, DHDDS, DHDH, DHFR, DHFR2, DHH, DHODH, DHPS, DHRS1, DHRS11, DHRS12, DHRS13, DHRS3, DHRS4, DHRS4L2, DHRS7, DHRS7B, DHRS7C, DHRS9, DHRSX, DHTKD1, DHX15,
DHX16, DHX29, DHX30, DHX32, DHX33, DHX34, DHX35, DHX36, DHX37, DHX38, DHX40, DHX57, DHX58, DHX8, DHX9, DIABLO, DIAPH1, DIAPH2, DIAPH3, DICER1, DIDO1, DIMT1, DIO1, DIO2, DIO3,
DIP2A, DIP2B, DIP2C, DIPK1A, DIPK1B, DIPK2A, DIRAS1, DIRAS2, DIRAS3, DIS3, DIS3L, DIS3L2, DISC1, DISP2, DISP3, DIXDC1, DKC1, DKK1, DKK2, DKK3, DKK4, DKKL1, DLAT, DLC1, DLD,
DLEU1, DLG1, DLG2, DLG3, DLG4, DLG5, DLGAP1, DLGAP3, DLGAP4, DLGAP5, DLK2, DLL1, DLL3, DLL4, DLST, DLX1, DLX2, DLX3, DLX4, DLX6, DMAC2, DMAC2L, DMAP1, DMBT1, DMBX1,
DMC1, DMD, DMGDH, DMKN, DMPK, DMRT1, DMRT2, DMRT3, DMRTA1, DMRTA2, DMRTB1, DMRTC2, DMTF1, DMTN, DMWD, DMXL1, DMXL2, DNA2, DNAAF1, DNAAF10, DNAAF11, DNAAF19, DNAAF2, DNAAF3, DNAAF4,
DNAAF5, DNAAF6, DNAAF8, DNAAF9, DNAH10, DNAH10OS, DNAH11, DNAH12, DNAH14, DNAH17, DNAH2, DNAH3, DNAH5, DNAH6, DNAH7, DNAH8, DNAH9, DNAI1, DNAI3, DNAI4, DNAI7, DNAJA1, DNAJA2, DNAJA3, DNAJA4,
DNAJB1, DNAJB11, DNAJB12, DNAJB13, DNAJB14, DNAJB2, DNAJB4, DNAJB5, DNAJB6, DNAJB8, DNAJB9, DNAJC1, DNAJC10, DNAJC11, DNAJC13, DNAJC14, DNAJC15, DNAJC16, DNAJC17, DNAJC18, DNAJC19, DNAJC2, DNAJC21, DNAJC22, DNAJC24,
DNAJC25, DNAJC25-GNG10, DNAJC27, DNAJC28, DNAJC3, DNAJC30, DNAJC4, DNAJC5, DNAJC5B, DNAJC5G, DNAJC6, DNAJC7, DNAJC8, DNAJC9, DNAL1, DNAL4, DNASE1, DNASE1L1, DNASE1L3, DNASE2, DND1, DNER, DNHD1, DNLZ, DNM1,
DNM1L, DNM2, DNM3, DNMBP, DNMT1, DNMT3A, DNPEP, DNPH1, DNTTIP1, DNTTIP2, DOC2A, DOC2B, DOCK1, DOCK10, DOCK11, DOCK2, DOCK3, DOCK4, DOCK5, DOCK6, DOCK7, DOCK8, DOCK9, DOHH, DOK1,
DOK2, DOK3, DOK5, DOK6, DOK7, DOLK, DOLPP1, DONSON, DOP1A, DOP1B, DORIP1, DOT1L, DPAGT1, DPCD, DPEP2, DPF1, DPF2, DPF3, DPH1, DPH2, DPH3, DPH5, DPH6, DPH7, DPM1,
DPM2, DPM3, DPP10, DPP3, DPP6, DPP7, DPP8, DPP9, DPY19L1, DPY19L3, DPY19L4, DPY30, DPYD, DPYS, DPYSL2, DPYSL3, DPYSL4, DPYSL5, DQX1, DR1, DRAM1, DRAM2, DRAP1, DRAXIN, DRC1,
DRC10, DRC11, DRC12, DRC2, DRC3, DRC4, DRC5, DRC8, DRC9, DRD1, DRD2, DRD5, DRG1, DRG2, DROSHA, DSC2, DSC3, DSCAM, DSCAML1, DSCC1, DSE, DSEL, DSG2, DSG3, DSN1,
DSP, DST, DSTN, DSTYK, DTD1, DTD2, DTHD1, DTL, DTNA, DTNB, DTNBP1, DTWD1, DTWD2, DTX1, DTX2, DTX3L, DTX4, DTYMK, DUOX1, DUOXA1, DUOXA2, DUS1L, DUS2, DUS3L, DUS4L,
DUSP1, DUSP10, DUSP11, DUSP12, DUSP13B, DUSP14, DUSP15, DUSP16, DUSP18, DUSP19, DUSP2, DUSP21, DUSP22, DUSP23, DUSP28, DUSP3, DUSP4, DUSP5, DUSP6, DUSP7, DUSP8, DUSP9, DUT, DVL1, DVL2,
DVL3, DXO, DYDC1, DYM, DYNC1H1, DYNC1I1, DYNC1I2, DYNC1LI1, DYNC1LI2, DYNC2H1, DYNC2I1, DYNC2I2, DYNC2LI1, DYNLL1, DYNLRB1, DYNLRB2, DYNLT1, DYNLT2, DYNLT2B, DYNLT3, DYNLT4, DYNLT5, DYRK1A, DYRK1B, DYRK2,
DYRK3, DYRK4, DYSF, DZANK1, DZIP1, DZIP1L, DZIP3, E2F1, E2F2, E2F3, E2F4, E2F5, E2F6, E2F7, E2F8, E4F1, EAF1, EAF2, EAPP, EARS2, EBAG9, EBF1, EBF2, EBF3, EBF4,
EBI3, EBNA1BP2, EBP, EBPL, ECD, ECE1, ECE2, ECH1, ECHDC1, ECHDC2, ECHDC3, ECHS1, ECI1, ECI2, ECM1, ECM2, ECPAS, ECSIT, ECT2, ECT2L, EDA, EDA2R, EDARADD, EDC3, EDC4,
EDEM1, EDEM2, EDEM3, EDF1, EDIL3, EDN1, EDN2, EDN3, EDNRA, EDRF1, EEA1, EED, EEF1A1, EEF1A2, EEF1AKMT1, EEF1AKMT2, EEF1AKMT3, EEF1AKMT4, EEF1AKMT4-ECE2, EEF1B2, EEF1D, EEF1E1, EEF1E1-BLOC1S5, EEF1G, EEF2,
EEF2K, EEF2KMT, EEFSEC, EEIG1, EEIG2, EEPD1, EFCAB11, EFCAB13, EFCAB14, EFCAB5, EFCAB6, EFCAB7, EFCC1, EFEMP1, EFEMP2, EFHB, EFHC1, EFHC2, EFHD1, EFHD2, EFL1, EFNA1, EFNA3, EFNA4, EFNA5,
EFNB1, EFNB2, EFNB3, EFR3A, EFR3B, EFS, EFTUD2, EGF, EGFL6, EGFL7, EGFLAM, EGFR, EGLN1, EGLN2, EGLN3, EGR1, EGR2, EGR3, EHBP1, EHBP1L1, EHD1, EHD2, EHD3, EHD4, EHF,
EHHADH, EHMT1, EHMT2, EI24, EID1, EID2, EID2B, EID3, EIF1, EIF1AD, EIF1AX, EIF1AY, EIF1B, EIF2A, EIF2AK1, EIF2AK2, EIF2AK3, EIF2AK4, EIF2B1, EIF2B2, EIF2B3, EIF2B4, EIF2B5, EIF2D, EIF2S1,
EIF2S2, EIF2S3, EIF3A, EIF3B, EIF3D, EIF3E, EIF3F, EIF3G, EIF3H, EIF3I, EIF3J, EIF3K, EIF3L, EIF3M, EIF4A1, EIF4A2, EIF4A3, EIF4B, EIF4E, EIF4E1B, EIF4E2, EIF4E3, EIF4EBP1, EIF4EBP2, EIF4EBP3,
EIF4ENIF1, EIF4G1, EIF4G2, EIF4G3, EIF4H, EIF5, EIF5A, EIF5A2, EIF5B, EIF6, EIPR1, ELAC1, ELAC2, ELANE, ELAPOR1, ELAPOR2, ELAVL1, ELAVL2, ELAVL3, ELAVL4, ELF1, ELF2, ELF3, ELF4, ELFN2,
ELK1, ELK3, ELK4, ELL, ELL2, ELL3, ELMO1, ELMO2, ELMO3, ELMOD1, ELMOD2, ELMOD3, ELN, ELOA, ELOB, ELOC, ELOF1, ELOVL1, ELOVL2, ELOVL3, ELOVL4, ELOVL5, ELOVL6, ELOVL7, ELP1,
ELP2, ELP3, ELP4, ELP5, ELP6, EMB, EMC1, EMC10, EMC2, EMC3, EMC4, EMC6, EMC7, EMC8, EMC9, EMD, EME1, EME2, EMG1, EMILIN1, EMILIN2, EMILIN3, EML1, EML2, EML3,
EML4, EML5, EML6, EMP1, EMP2, EMP3, EMSY, EMX1, EMX2, EN1, EN2, ENAH, ENC1, ENDOD1, ENDOG, ENDOU, ENDOV, ENG, ENGASE, ENHO, ENKD1, ENKUR, ENO1, ENO3, ENO4,
ENOPH1, ENOSF1, ENOX1, ENOX2, ENPP1, ENPP2, ENPP3, ENPP4, ENPP5, ENSA, ENTPD2, ENTPD3, ENTPD4, ENTPD5, ENTPD6, ENTPD7, ENTPD8, ENTR1, ENTREP1, ENTREP3, ENY2, EOGT, EOLA1, EOLA2, EOMES,
EP300, EP400, EP400P1, EPAS1, EPB41, EPB41L1, EPB41L2, EPB41L3, EPB41L4A, EPB41L4B, EPB41L5, EPC1, EPC2, EPCAM, EPDR1, EPG5, EPGN, EPHA1, EPHA10, EPHA2, EPHA3, EPHA4, EPHA5, EPHA6, EPHA8,
EPHB1, EPHB2, EPHB3, EPHB4, EPHB6, EPHX1, EPHX2, EPHX3, EPM2A, EPM2AIP1, EPN1, EPN2, EPN3, EPO, EPOP, EPOR, EPPK1, EPRS1, EPS15, EPS15L1, EPS8, EPS8L1, EPS8L2, EPSTI1, ERAL1,
ERAP1, ERAP2, ERAS, ERBB2, ERBB3, ERBIN, ERC1, ERC2, ERCC1, ERCC2, ERCC3, ERCC4, ERCC5, ERCC6, ERCC6L, ERCC6L2, ERCC8, EREG, ERF, ERFE, ERFL, ERG, ERG28, ERGIC1, ERGIC2,
ERGIC3, ERH, ERI1, ERI2, ERI3, ERICH1, ERICH3, ERICH6, ERLEC1, ERLIN1, ERLIN2, ERLN, ERMAP, ERMARD, ERMN, ERMP1, ERN1, ERN2, ERO1A, ERO1B, ERP27, ERP29, ERP44, ERRFI1, ERV3-1,
ERVK3-1, ERVMER34-1, ERVV-1, ERVV-2, ESAM, ESCO1, ESCO2, ESD, ESF1, ESM1, ESPL1, ESPN, ESPNL, ESR1, ESR2, ESRP1, ESRP2, ESRRA, ESRRG, ESS2, ESYT1, ESYT2, ESYT3, ETAA1, ETF1,
ETFA, ETFB, ETFBKMT, ETFDH, ETFRF1, ETHE1, ETNK1, ETNK2, ETNPPL, ETS1, ETS2, ETV1, ETV2, ETV3, ETV4, ETV5, ETV6, ETV7, EVA1C, EVC, EVI2A, EVI2B, EVI5, EVI5L, EVL,
EVPL, EVPLL, EWSR1, EXD1, EXD2, EXD3, EXO1, EXO5, EXOC1, EXOC2, EXOC3, EXOC3L1, EXOC3L2, EXOC3L4, EXOC4, EXOC5, EXOC6B, EXOC7, EXOC8, EXOG, EXOSC1, EXOSC10, EXOSC2, EXOSC3, EXOSC4,
EXOSC5, EXOSC6, EXOSC7, EXOSC8, EXOSC9, EXPH5, EXT1, EXT2, EXTL1, EXTL2, EXTL3, EYA1, EYA2, EYA3, EYS, EZH1, EZH2, EZR, F10, F11, F11R, F12, F13A1, F2R, F2RL1,
F2RL2, F3, F5, F7, F8, F9, FA2H, FAABTP, FAAH, FAAH2, FAAP100, FAAP20, FAAP24, FABP2, FABP3, FABP5, FABP6, FADD, FADS1, FADS2, FADS3, FADS6, FAF1, FAF2, FAH,
FAHD1, FAHD2A, FAIM, FAIM2, FAM107A, FAM107B, FAM110A, FAM110C, FAM110D, FAM111A, FAM111B, FAM114A1, FAM114A2, FAM117A, FAM117B, FAM120A, FAM120A2P, FAM120AOS, FAM120B, FAM120C, FAM124A, FAM131A, FAM133A, FAM133B, FAM135A,
FAM135B, FAM13A, FAM13B, FAM13C, FAM149A, FAM149B1, FAM151B, FAM156A, FAM161A, FAM161B, FAM162A, FAM162B, FAM163A, FAM163B, FAM167A, FAM167B, FAM168A, FAM168B, FAM169A, FAM170B, FAM171B, FAM174A, FAM174B, FAM174C, FAM177A1,
FAM177B, FAM178B, FAM180A, FAM184A, FAM184B, FAM185A, FAM186A, FAM187A, FAM193A, FAM193B, FAM199X, FAM204A, FAM20A, FAM20B, FAM216A, FAM217B, FAM218A, FAM219A, FAM219B, FAM220A, FAM221A, FAM221B, FAM222A, FAM222B, FAM227A,
FAM227B, FAM228A, FAM228B, FAM229A, FAM229B, FAM234A, FAM234B, FAM237A, FAM237B, FAM241B, FAM24B, FAM32A, FAM3A, FAM3B, FAM3C, FAM3D, FAM43A, FAM43B, FAM47E, FAM50B, FAM53A, FAM53B, FAM53C, FAM76A, FAM76B,
FAM78A, FAM78B, FAM81A, FAM86C1P, FAM89A, FAM89B, FAM8A1, FAM90A1, FAM90A26, FAM91A1, FAM9A, FAM9B, FAM9C, FAN1, FANCA, FANCB, FANCC, FANCD2, FANCD2OS, FANCE, FANCG, FANCI, FANCL, FANCM, FANK1,
FAP, FAR1, FAR2, FARP1, FARP2, FARS2, FARSA, FARSB, FAS, FASN, FASTK, FASTKD1, FASTKD2, FASTKD3, FASTKD4, FASTKD5, FAT1, FAT2, FAT4, FATE1, FAU, FAXC, FAXDC2, FBF1, FBH1,
FBL, FBLIM1, FBLN1, FBLN2, FBLN7, FBN1, FBN2, FBRS, FBRSL1, FBXL12, FBXL13, FBXL14, FBXL15, FBXL16, FBXL17, FBXL18, FBXL19, FBXL2, FBXL20, FBXL22, FBXL3, FBXL4, FBXL5, FBXL6, FBXL7,
FBXL8, FBXL9P, FBXO10, FBXO11, FBXO15, FBXO16, FBXO17, FBXO21, FBXO22, FBXO24, FBXO25, FBXO27, FBXO28, FBXO30, FBXO31, FBXO32, FBXO33, FBXO34, FBXO36, FBXO38, FBXO39, FBXO4, FBXO41, FBXO42, FBXO43,
FBXO44, FBXO45, FBXO46, FBXO47, FBXO48, FBXO5, FBXO6, FBXO7, FBXO8, FBXO9, FBXW11, FBXW2, FBXW4, FBXW5, FBXW7, FBXW8, FBXW9, FCAR, FCER1G, FCER2, FCF1, FCGR1A, FCGR2A, FCGR3A, FCGRT,
FCHO1, FCHO2, FCHSD1, FCHSD2, FCMR, FCRL1, FCRL2, FCRL3, FCRL4, FCRL5, FCRL6, FCRLA, FCRLB, FCSK, FDCSP, FDFT1, FDPS, FDX1, FDX2, FDXACB1, FDXR, FECH, FEM1A, FEM1B, FEM1C,
FEN1, FER, FERMT1, FERMT2, FERMT3, FERRY3, FES, FETUB, FEZ1, FEZ2, FEZF1, FFAR1, FFAR2, FFAR3, FFAR4, FGA, FGB, FGD1, FGD2, FGD3, FGD4, FGD5, FGD6, FGF1, FGF10,
FGF11, FGF12, FGF13, FGF14, FGF18, FGF19, FGF2, FGF22, FGF3, FGF4, FGF5, FGF7, FGF9, FGFBP3, FGFR1, FGFR1OP2, FGFR2, FGFR3, FGFR4, FGFRL1, FGG, FGGY, FGL1, FGR, FH,
FHAD1, FHDC1, FHIP1A, FHIP1B, FHIP2A, FHIP2B, FHIT, FHL1, FHL2, FHL3, FHOD1, FHOD3, FIBCD1, FIBIN, FIBP, FICD, FIG4, FIGLA, FIGN, FIGNL1, FIGNL2, FILIP1, FILIP1L, FIP1L1, FIRRM,
FIS1, FITM1, FITM2, FIZ1, FJX1, FKBP10, FKBP11, FKBP14, FKBP15, FKBP1A, FKBP1B, FKBP1C, FKBP2, FKBP3, FKBP4, FKBP5, FKBP6, FKBP7, FKBP8, FKBP9, FKBPL, FKRP, FKSG59, FKTN, FLACC1,
FLAD1, FLCN, FLI1, FLII, FLNA, FLNB, FLNC, FLOT1, FLOT2, FLRT2, FLRT3, FLT3, FLT3LG, FLVCR1, FLVCR2, FLYWCH1, FLYWCH2, FMC1, FMN1, FMNL1, FMNL2, FMNL3, FMO1, FMO2, FMO4,
FMO5, FMR1, FMR1NB, FN1, FN3K, FN3KRP, FNBP1, FNBP1L, FNBP4, FNDC1, FNDC10, FNDC11, FNDC3A, FNDC3B, FNDC7, FNDC8, FNIP1, FNIP2, FNTA, FNTB, FOCAD, FOLH1, FOLR2, FOLR3, FOS,
FOSB, FOSL1, FOSL2, FOXA1, FOXA2, FOXA3, FOXB2, FOXC1, FOXC2, FOXD1, FOXD3, FOXE1, FOXF1, FOXG1, FOXH1, FOXI1, FOXI2, FOXJ1, FOXJ2, FOXJ3, FOXK1, FOXK2, FOXL1, FOXL2, FOXL2NB,
FOXL3, FOXM1, FOXN1, FOXN2, FOXN3, FOXN4, FOXO1, FOXO3, FOXO4, FOXO6, FOXP1, FOXP2, FOXP3, FOXP4, FOXQ1, FOXR1, FOXRED1, FOXRED2, FOXS1, FPGS, FPGT, FPR1, FPR2, FPR3, FRA10AC1,
FRAS1, FRAT1, FRAT2, FREM2, FREM3, FREY1, FRG1, FRK, FRMD1, FRMD3, FRMD4A, FRMD4B, FRMD5, FRMD6, FRMD8, FRMPD1, FRMPD2, FRRS1, FRRS1L, FRS2, FRS3, FRY, FRYL, FRZB, FSAF1,
FSBP, FSCN1, FSCN2, FSD1, FSD1L, FSD2, FSIP1, FSIP2, FST, FSTL1, FSTL3, FSTL4, FTCD, FTCDNL1, FTH1, FTHL17, FTL, FTMT, FTO, FTSJ1, FTSJ3, FUBP1, FUBP3, FUCA1, FUCA2,
FUNDC1, FUNDC2, FUOM, FURIN, FUS, FUT2, FUT3, FUT4, FUT5, FUT7, FUT8, FUT9, FUZ, FXN, FXR1, FXR2, FXYD2, FXYD3, FXYD4, FXYD5, FXYD6, FXYD7, FYB1, FYCO1, FYN,
FYRD1, FYTTD1, FZD1, FZD10, FZD2, FZD3, FZD4, FZD5, FZD6, FZD7, FZD8, FZR1, G0S2, G2E3, G3BP1, G3BP2, G6PC3, G6PD, GAA, GAB1, GAB2, GAB3, GAB4, GABARAP, GABARAPL1,
GABARAPL2, GABBR1, GABBR2, GABPA, GABPB1, GABPB2, GABRA1, GABRA6, GABRB1, GABRB2, GABRB3, GABRD, GABRE, GABRQ, GAD1, GAD2, GADD45A, GADD45B, GADD45G, GADD45GIP1, GADL1, GAK, GAL3ST1, GAL3ST2, GAL3ST3,
GALC, GALE, GALK1, GALK2, GALM, GALNS, GALNT1, GALNT10, GALNT11, GALNT12, GALNT13, GALNT14, GALNT15, GALNT17, GALNT18, GALNT3, GALNT4, GALNT5, GALNT6, GALNT7, GALNT9, GALP, GALR1, GALR2, GALT,
GAN, GANAB, GANC, GAPDH, GAPDHS, GAPT, GAPVD1, GAR1, GAREM1, GAREM2, GARIN2, GARIN5A, GARNL3, GARRE1, GARS1, GART, GAS1, GAS2, GAS2L1, GAS2L2, GAS2L3, GAS6, GAS7, GASK1B, GAST,
GATA1, GATA2, GATA3, GATA4, GATA5, GATA6, GATAD1, GATAD2A, GATAD2B, GATB, GATC, GATD3B, GATM, GBA1, GBA2, GBE1, GBF1, GBGT1, GBP1, GBP2, GBP3, GBP4, GBP5, GBP7, GBX1,
GBX2, GC, GCA, GCAT, GCC1, GCC2, GCDH, GCFC2, GCG, GCGR, GCH1, GCHFR, GCKR, GCLC, GCLM, GCN1, GCNA, GCNT2, GCNT3, GCSAM, GCSH, GDA, GDAP1, GDAP2, GDE1,
GDF1, GDF10, GDF15, GDF5, GDF6, GDF7, GDF9, GDI1, GDI2, GDNF, GDPD1, GDPD2, GDPD4, GDPD5, GDPGP1, GEM, GEMIN2, GEMIN4, GEMIN5, GEMIN6, GEMIN7, GEMIN8, GEN1, GET1, GET3,
GET4, GFAP, GFER, GFI1, GFI1B, GFM1, GFM2, GFOD1, GFOD2, GFPT1, GFPT2, GFRA1, GFRA2, GFRA3, GFUS, GFY, GGA1, GGA2, GGA3, GGACT, GGCT, GGCX, GGH, GGN, GGNBP2,
GGPS1, GGT1, GGT5, GGT6, GGT7, GHDC, GHITM, GHR, GHRL, GHSR, GID4, GID8, GIGYF1, GIGYF2, GIMAP5, GIMAP7, GIMAP8, GIN1, GINM1, GINS1, GINS2, GINS3, GINS4, GIPC1, GIPC2,
GIPC3, GIPR, GIT1, GIT2, GJA1, GJA3, GJA4, GJA5, GJB2, GJB3, GJB5, GJB6, GJB7, GJC1, GJC2, GJD2, GJD3, GK, GK2, GK5, GKAP1, GLA, GLB1, GLB1L, GLCCI1,
GLCE, GLDC, GLDN, GLE1, GLG1, GLI1, GLI2, GLI3, GLI4, GLIPR1, GLIPR1L1, GLIPR1L2, GLIPR2, GLIS1, GLIS2, GLIS3, GLMN, GLMP, GLO1, GLOD4, GLP1R, GLP2R, GLRA3, GLRX, GLRX2,
GLRX3, GLRX5, GLS, GLS2, GLT8D1, GLT8D2, GLTP, GLTPD2, GLUD1, GLUD2, GLUL, GLYATL1, GLYATL2, GLYCTK, GLYR1, GM2A, GMCL1, GMDS, GMEB1, GMEB2, GMFB, GMFG, GMIP, GMNN, GMPPA,
GMPPB, GMPR, GMPR2, GMPS, GNA12, GNA13, GNA14, GNA15, GNAI1, GNAI2, GNAI3, GNAL, GNAQ, GNAS, GNAT1, GNAT2, GNAZ, GNB1, GNB1L, GNB2, GNB3, GNB5, GNE, GNG10, GNG11,
GNG12, GNG13, GNG2, GNG3, GNG4, GNG5, GNG8, GNGT1, GNGT2, GNL1, GNL2, GNL3, GNL3L, GNMT, GNPAT, GNPDA1, GNPDA2, GNPNAT1, GNPTAB, GNPTG, GNRH1, GNS, GOLGA1, GOLGA2, GOLGA3,
GOLGA4, GOLGA5, GOLGA7, GOLGA7B, GOLGA8A, GOLGA8B, GOLGB1, GOLIM4, GOLM1, GOLM2, GOLPH3, GOLPH3L, GOLT1A, GOLT1B, GON4L, GON7, GOPC, GORAB, GORASP1, GORASP2, GOSR1, GOSR2, GOT1, GOT2, GP1BB,
GPAA1, GPALPP1, GPAM, GPANK1, GPAT3, GPAT4, GPATCH1, GPATCH11, GPATCH2, GPATCH2L, GPATCH3, GPATCH4, GPATCH8, GPBAR1, GPBP1, GPBP1L1, GPC1, GPC2, GPC4, GPC6, GPCPD1, GPD1L, GPD2, GPER1, GPHN,
GPHRA, GPI, GPKOW, GPLD1, GPM6A, GPM6B, GPN1, GPN2, GPN3, GPNMB, GPR101, GPR107, GPR108, GPR12, GPR132, GPR135, GPR137, GPR137B, GPR137C, GPR139, GPR141, GPR143, GPR146, GPR148, GPR15,
GPR153, GPR155, GPR156, GPR157, GPR158, GPR15LG, GPR160, GPR161, GPR162, GPR17, GPR171, GPR173, GPR176, GPR18, GPR180, GPR183, GPR19, GPR21, GPR22, GPR25, GPR26, GPR27, GPR3, GPR33, GPR35,
GPR37, GPR37L1, GPR39, GPR4, GPR55, GPR6, GPR62, GPR63, GPR65, GPR68, GPR75, GPR78, GPR82, GPR83, GPR84, GPR85, GPR87, GPRASP1, GPRASP2, GPRASP3, GPRC5A, GPRC5B, GPRC5C, GPRIN1, GPRIN2,
GPRIN3, GPS1, GPS2, GPSM1, GPSM2, GPSM3, GPT, GPT2, GPX1, GPX3, GPX4, GPX5, GPX7, GPX8, GRAMD1A, GRAMD1B, GRAMD1C, GRAMD2A, GRAMD2B, GRAMD4, GRAP2, GRB10, GRB14, GRB2, GRB7,
GREB1, GREB1L, GREM1, GREM2, GREP1, GRHL1, GRHL2, GRHL3, GRHPR, GRIA2, GRIA3, GRID1, GRID2IP, GRIFIN, GRIK3, GRIK4, GRIK5, GRIN1, GRIN2A, GRIN2B, GRIN2C, GRIN2D, GRIN3B, GRINA, GRIP1,
GRIP2, GRIPAP1, GRK1, GRK2, GRK3, GRK4, GRK5, GRK6, GRM2, GRM5, GRM8, GRN, GRP, GRPEL1, GRPEL2, GRPR, GRSF1, GRTP1, GRWD1, GRXCR2, GSAP, GSC, GSC2, GSDMA, GSDMB,
GSDMC, GSDMD, GSDME, GSE1, GSG1L, GSG1L2, GSK3A, GSK3B, GSKIP, GSN, GSPT1, GSR, GSS, GSTA1, GSTA4, GSTA5, GSTCD, GSTK1, GSTM1, GSTM2, GSTM3, GSTM4, GSTM5, GSTO1, GSTO2,
GSTP1, GSTZ1, GSX1, GTF2A1, GTF2A1L, GTF2A2, GTF2B, GTF2E1, GTF2E2, GTF2F1, GTF2F2, GTF2H1, GTF2H2C, GTF2H3, GTF2H4, GTF2H5, GTF2I, GTF2IRD1, GTF2IRD2, GTF2IRD2B, GTF3A, GTF3C1, GTF3C2, GTF3C3, GTF3C4,
GTF3C5, GTF3C6, GTPBP1, GTPBP10, GTPBP2, GTPBP3, GTPBP4, GTPBP6, GTPBP8, GTSE1, GTSF1, GTSF1L, GUCA2A, GUCD1, GUCY1A1, GUCY1B1, GUF1, GUK1, GULP1, GUSB, GVQW3, GXYLT1, GXYLT2, GYG1, GYG2,
GYS1, GZF1, GZMB, GZMM, H1-0, H1-1, H1-10, H1-2, H1-3, H1-4, H1-5, H1-6, H2AC11, H2AC12, H2AC14, H2AC18, H2AC20, H2AC21, H2AC25, H2AC4, H2AC6, H2AC7, H2AJ, H2AX, H2AZ1,
H2AZ2, H2BC11, H2BC12, H2BC13, H2BC14, H2BC15, H2BC17, H2BC18, H2BC21, H2BC26, H2BC3, H2BC4, H2BC5, H2BC9, H3-3A, H3-4, H3C1, H3C15, H4C1, H6PD, HAAO, HABP2, HABP4, HACD1, HACD2,
HACD3, HACD4, HACE1, HACL1, HACL2, HADH, HADHA, HADHB, HAGH, HAGHL, HAL, HAMP, HAND1, HAND2, HAP1, HAPLN1, HAPLN3, HAPLN4, HAPSTR1, HARBI1, HARS1, HARS2, HAS1, HAS2, HAS3,
HASPIN, HAT1, HAUS1, HAUS2, HAUS3, HAUS4, HAUS5, HAUS6, HAUS7, HAUS8, HAVCR1, HAVCR2, HAX1, HBEGF, HBP1, HBS1L, HCAR1, HCAR2, HCAR3, HCCS, HCFC1, HCFC1R1, HCFC2, HCK, HCLS1,
HCN2, HCN3, HCN4, HCST, HDAC1, HDAC10, HDAC11, HDAC2, HDAC3, HDAC4, HDAC5, HDAC6, HDAC7, HDAC8, HDAC9, HDDC2, HDDC3, HDGF, HDGFL1, HDGFL2, HDGFL3, HDHD2, HDHD3, HDHD5, HDIP1,
HDLBP, HEATR1, HEATR3, HEATR5A, HEATR5B, HEATR6, HEBP1, HEBP2, HECA, HECTD1, HECTD2, HECTD3, HECTD4, HECW1, HECW2, HEG1, HELB, HELLS, HELQ, HELZ, HELZ2, HEMGN, HEMK1, HEMK2, HENMT1,
HEPH, HEPHL1, HERC1, HERC3, HERC4, HERC5, HERC6, HERPUD1, HERPUD2, HES1, HES2, HES4, HES5, HES6, HES7, HESX1, HEXA, HEXB, HEXD, HEXIM1, HEXIM2, HEY1, HEY2, HEYL, HFE,
HFM1, HGF, HGFAC, HGH1, HGS, HGSNAT, HHAT, HHEX, HHIP, HHIPL1, HHIPL2, HIBADH, HIBCH, HIC1, HID1, HIF1A, HIF1AN, HIF3A, HIGD1A, HIGD1C, HIGD2A, HIGD2B, HIKESHI, HILPDA, HINFP,
HINT1, HINT2, HINT3, HIP1, HIPK1, HIPK2, HIPK3, HIRA, HIRIP3, HIVEP1, HIVEP2, HIVEP3, HJURP, HJV, HK1, HK2, HLA-A, HLA-B, HLA-C, HLA-DMA, HLA-DMB, HLA-DOA, HLA-DOB, HLA-DRA, HLA-DRB1,
HLA-F, HLA-G, HLCS, HLF, HLTF, HLX, HM13, HMBOX1, HMBS, HMCES, HMCN1, HMCN2, HMG20A, HMG20B, HMGA1, HMGA2, HMGB1, HMGB2, HMGB3, HMGCL, HMGCLL1, HMGCR, HMGCS1, HMGN1, HMGN2,
HMGN3, HMGN4, HMGN5, HMGXB3, HMGXB4, HMMR, HMOX1, HMOX2, HMSD, HMX2, HMX3, HNF4A, HNF4G, HNMT, HNRNPA0, HNRNPA1, HNRNPA1L3, HNRNPA2B1, HNRNPA3, HNRNPAB, HNRNPC, HNRNPD, HNRNPDL, HNRNPF, HNRNPH1,
HNRNPH2, HNRNPH3, HNRNPK, HNRNPL, HNRNPLL, HNRNPM, HNRNPR, HNRNPU, HNRNPUL1, HNRNPUL2, HNRNPUL2-BSCL2, HOATZ, HOGA1, HOMER1, HOMER2, HOMER3, HOMEZ, HOOK1, HOOK2, HOOK3, HOPX, HORMAD1, HORMAD2, HOXA1, HOXA10,
HOXA13, HOXA2, HOXA3, HOXA4, HOXA5, HOXA6, HOXA7, HOXA9, HOXB3, HOXB4, HOXB5, HOXB6, HOXB7, HOXC10, HOXC11, HOXC12, HOXC13, HOXC4, HOXC5, HOXC6, HOXC9, HOXD1, HOXD10, HOXD11, HOXD12,
HOXD13, HOXD3, HOXD4, HOXD8, HOXD9, HP, HP1BP3, HPCA, HPCAL1, HPCAL4, HPD, HPDL, HPF1, HPGD, HPN, HPRT1, HPS1, HPS3, HPS4, HPS5, HPS6, HPSE, HPX, HR, HRAS,
HRCT1, HRH1, HRK, HRNR, HROB, HS1BP3, HS2ST1, HS3ST1, HS3ST2, HS3ST3A1, HS3ST3B1, HS3ST4, HS3ST5, HS6ST1, HS6ST2, HS6ST3, HSBP1, HSBP1L1, HSCB, HSD11B1, HSD11B1L, HSD11B2, HSD17B1, HSD17B11, HSD17B12,
HSD17B14, HSD17B2, HSD17B3, HSD17B4, HSD17B6, HSD17B7, HSD3B1, HSD3B7, HSDL1, HSDL2, HSF1, HSF2, HSF2BP, HSF4, HSF5, HSH2D, HSP90AA1, HSP90AB1, HSP90B1, HSPA12B, HSPA13, HSPA14, HSPA1A, HSPA1B, HSPA1L,
HSPA2, HSPA4, HSPA4L, HSPA5, HSPA6, HSPA8, HSPA9, HSPB1, HSPB2, HSPB2-C11orf52, HSPB3, HSPB6, HSPB9, HSPBAP1, HSPBP1, HSPD1, HSPE1, HSPE1-MOB4, HSPG2, HSPH1, HTATIP2, HTATSF1, HTD2, HTR1A, HTR1B,
HTR1D, HTR3A, HTR3D, HTR5A, HTR6, HTR7, HTRA1, HTRA2, HTRA3, HTT, HUNK, HUS1, HUS1B, HUWE1, HVCN1, HYAL2, HYAL3, HYAL4, HYCC1, HYCC2, HYDIN, HYI, HYKK, HYLS1, HYOU1,
HYPK, IAH1, IARS1, IARS2, IBA57, IBTK, ICA1, ICA1L, ICAM1, ICAM2, ICAM3, ICAM5, ICE1, ICE2, ICMT, ICOS, ID1, ID2, ID3, ID4, IDE, IDH1, IDH2, IDH3A, IDH3B,
IDH3G, IDI1, IDNK, IDO1, IDS, IER2, IER3, IER3IP1, IER5, IER5L, IFFO1, IFFO2, IFI16, IFI27, IFI27L1, IFI27L2, IFI30, IFI35, IFI44L, IFI6, IFIH1, IFIT1, IFIT2, IFIT3, IFIT5,
IFITM1, IFITM10, IFITM2, IFITM3, IFITM5, IFNAR1, IFNAR2, IFNG, IFNGR1, IFNGR2, IFNLR1, IFRD1, IFRD2, IFT122, IFT140, IFT172, IFT20, IFT22, IFT25, IFT27, IFT38, IFT43, IFT46, IFT52, IFT54,
IFT56, IFT57, IFT70A, IFT70B, IFT74, IFT80, IFT81, IFT88, IFTAP, IGDCC3, IGDCC4, IGF1, IGF1R, IGF2BP1, IGF2BP2, IGF2BP3, IGF2R, IGFBP3, IGFBP4, IGFBP5, IGFBP7, IGFBPL1, IGFL4, IGFLR1, IGHA1,
IGHM, IGHMBP2, IGHV3-48, IGHV3-7, IGKC, IGKV1D-8, IGKV1OR2-108, IGKV2D-29, IGKV3OR2-268, IGKV4-1, IGKV6D-41, IGLC1, IGLC7, IGLJ1, IGLJ2, IGLJ3, IGLJ7, IGLV1-47, IGLV11-55, IGLV2-23, IGLV3-10, IGLV3-21, IGLV3-22, IGLV4-60, IGLV5-45,
IGLV6-57, IGLV7-46, IGSF10, IGSF11, IGSF21, IGSF3, IGSF9, IHH, IK, IKBIP, IKBKB, IKBKE, IKBKG, IKZF1, IKZF2, IKZF3, IKZF4, IKZF5, IL10, IL10RA, IL10RB, IL11, IL12A, IL12B, IL12RB1,
IL13, IL13RA1, IL13RA2, IL15, IL15RA, IL16, IL17B, IL17D, IL17RA, IL17RB, IL17RC, IL17RD, IL17REL, IL18, IL18BP, IL18R1, IL18RAP, IL1A, IL1B, IL1R1, IL1R2, IL1RAP, IL1RN, IL2, IL20,
IL20RB, IL21, IL21R, IL22RA2, IL23A, IL23R, IL24, IL27RA, IL2RA, IL2RB, IL2RG, IL31RA, IL32, IL33, IL33R, IL34, IL36G, IL36R, IL3RA, IL40, IL4I1, IL4R, IL5, IL5RA, IL6,
IL6R, IL6ST, IL7, IL7R, ILDR1, ILDR2, ILF2, ILF3, ILK, ILKAP, ILRUN, IMMP1L, IMMP2L, IMMT, IMP3, IMP4, IMPA1, IMPA2, IMPACT, IMPDH1, IMPDH2, IMPG1, INA, INAFM1, INAFM2,
INAVA, INCA1, INCENP, INF2, ING1, ING2, ING3, ING4, ING5, INHA, INHBA, INHBB, INHBE, INIP, INKA1, INKA2, INMT, INMT-MINDY4, INO80, INO80B, INO80B-WBP1, INO80C, INO80D, INO80E, INPP1,
INPP4B, INPP5A, INPP5B, INPP5D, INPP5E, INPP5F, INPP5K, INPPL1, INSIG1, INSIG2, INSL3, INSL4, INSL6, INSM1, INSM2, INSR, INSRR, INSYN1, INSYN2A, INTS1, INTS10, INTS11, INTS12, INTS13, INTS14,
INTS15, INTS2, INTS3, INTS4, INTS5, INTS6, INTS6L, INTS7, INTS8, INTS9, INTU, INVS, IP6K1, IP6K2, IP6K3, IPMK, IPO11, IPO13, IPO4, IPO5, IPO7, IPO8, IPO9, IPPK, IQANK1,
IQCB1, IQCC, IQCE, IQCH, IQCK, IQCM, IQCN, IQGAP1, IQGAP2, IQGAP3, IQSEC1, IQSEC3, IQUB, IRAG1, IRAG2, IRAK1, IRAK1BP1, IRAK2, IRAK3, IRAK4, IREB2, IRF1, IRF2, IRF2BP1, IRF2BP2,
IRF2BPL, IRF3, IRF4, IRF5, IRF6, IRF7, IRF8, IRF9, IRGM, IRGQ, IRS1, IRS2, IRS4, IRX2, IRX3, IRX4, IRX5, IRX6, ISCA1, ISCA2, ISCU, ISG15, ISG20, ISG20L2, ISL1
